Organism: Homo sapiens
Source: Harmonizome dataset WikiPathways Pathways 2024
Set type: pathway
Association: protein-pathway associations from curated pathways
Measurement: association by literature curation

Genes (30):
AKT2, BANF1, CEBPA, CIDEA, CIDEC, FABP4, FNTA, GATA2, GATA3, ICMT, INS, KLF2, KLF5, KLF9, LIPE, LMNA, LMNB1, LMNB2, LPL, MAPK9, MGLL, PIK3CA, PLIN1, PNPLA2, PPARA,
PPARG, PRRX1, SREBF1, STAT5B, ZMPSTE24

Gene set: Familial partial lipodystrophy
A lipodystrophy characterized by abnormal subcutaneous adipose tissue distribution beginning in late childhood or early adult life. (Human Disease Ontology, DOID_0050440)
Link: https://www.wikipathways.org/pathways/WP5102.html
